Organism: Bos taurus
Source: Gene Ontology annotations
Aspect: molecular function
Evidence codes: IBA biological aspect of ancestor; IEA electronic annotation; ISS sequence or structural similarity

Genes annotated directly (8):
- ANKRA2 (ankyrin repeat family A member 2): enables, ISS; IEA
- SUDS3 (SDS3 homolog, SIN3A corepressor complex component): enables, IBA; IEA
- MEF2A (myocyte enhancer factor 2A): enables, ISS; IEA
- PHF6 (PHD finger protein 6): enables, IEA; IBA
- MEF2B (myocyte enhancer factor 2B): enables, IBA; IEA
- ZMYND15 (zinc finger MYND-type containing 15): enables, IEA; IBA
- BLTP3A (bridge-like lipid transfer protein family member 3A): enables, IBA; IEA
- PKN1 (protein kinase N1): enables, ISS

Genes annotated directly: enables, IEA (60):
SKOR2, CHD5, HDAC9, SP1, NCOR1, SIX3, DDX20, DHX36, KAT2A, HDAC1, SFPQ, HDAC3, NUDT21, YWHAB, CEBPB, RELA, HOXA10, NR2C1, MIER1, ANKRD1, ZNHIT1, NIPBL, TCF21, BHLHE41, TRAF6,
HDAC5, KAT2B, GCM1, RBBP4, HDAC2, SMG5, MEF2D, HES1, CAMTA2, BCL3, SIRT2, TBX2, CHD4, TWIST1, NACC2, TAL1, FOXP3, HDAC10, SIK1, WDTC1, DACT1, AKAP8L, NKX3-1, HIC1, HIF1A,
NR2E1, JDP2, HDAC6, MYOCD, CRY1, LEF1, NRIP1, GLI3, USF1, CIRSR

Genes annotated directly: enables, IBA (9):
- MEF2C (myocyte enhancer factor 2C)
- LOC101906569 (breast cancer metastasis-suppressor 1-like protein)
- MIER3 (MIER family member 3)
- MIER2 (MIER family member 2)
- MTA1 (metastasis associated 1)
- MTA3 (metastasis associated 1 family member 3)
- BRMS1L (BRMS1 like transcriptional repressor)
- BRMS1 (BRMS1 transcriptional repressor and anoikis regulator)
- SMYD4 (SET and MYND domain containing 4)

GO term: histone deacetylase binding
Binding to histone deacetylase.
Identifier: GO:0042826
Parent terms: is a enzyme binding
